# TG(20:2n6/22:4(7Z,10Z,13Z,16Z)/20:5(5Z,8Z,11Z,14Z,17Z))

Organism: Homo sapiens
Source: Harmonizome dataset HMDB Metabolites of Enzymes
Set type: metabolite
Association: protein-metabolite associations by manual literature curation
Measurement: association by literature curation

Genes (34):
- APOA1 (apolipoprotein A1)
- APOA4 (apolipoprotein A4)
- APOA5 (apolipoprotein A5)
- APOB (apolipoprotein B)
- APOC3 (apolipoprotein C3)
- APOE (apolipoprotein E)
- CD36 (CD36 molecule (CD36 blood group))
- CEL (carboxyl ester lipase)
- CES1 (carboxylesterase 1)
- CETP (cholesteryl ester transfer protein)
- CPT1A (carnitine palmitoyltransferase 1A)
- CPT1B (carnitine palmitoyltransferase 1B)
- CPT2 (carnitine palmitoyltransferase 2)
- DGAT1 (diacylglycerol O-acyltransferase 1)
- DGAT2 (diacylglycerol O-acyltransferase 2)
- LIPA (lipase A, lysosomal acid type)
- LIPC (lipase C, hepatic type)
- LIPE (lipase E, hormone sensitive type)
- LIPF (lipase F, gastric type)
- LIPG (lipase G, endothelial type)
- LPL (lipoprotein lipase)
- MGLL (monoglyceride lipase)
- MOGAT1 (monoacylglycerol O-acyltransferase 1)
- MOGAT2 (monoacylglycerol O-acyltransferase 2)
- MOGAT3 (monoacylglycerol O-acyltransferase 3)
- MTTP (microsomal triglyceride transfer protein)
- P4HB (prolyl 4-hydroxylase subunit beta)
- PLB1 (phospholipase B1)
- PNLIP (pancreatic lipase)
- PNLIPRP1 (pancreatic lipase related protein 1)
- PNLIPRP2 (pancreatic lipase related protein 2 (gene/pseudogene))
- PNPLA3 (patatin like domain 3, 1-acylglycerol-3-phosphate O-acyltransferase)
- PNPLA4 (patatin like domain 4, phospholipase and triacylglycerol lipase)
- SLC27A1 (solute carrier family 27 member 1)

Link: http://www.hmdb.ca/metabolites/HMDB53546
